# MNT (MAX network transcriptional repressor)

Organism: Homo sapiens
Source: ChEA3 tissue library, adipose
Content: genes co-expressed with the factor in samples of this tissue

Co-expressed genes (299):
SLX4, CROCCP2, ZSWIM8, RIPOR1, PRR12, SRGAP2, ZFP41, DAGLA, PMM2, CROCCP3, ZNF785, SELENON, R3HDM2, MYADM, TECPR2, NCOR2, TCTN2, KATNIP, DIS3L2, RP11-291L22.9, ATXN2L, TRIOBP, WDTC1, GNB5, RHOBTB2,
SPDYE5, AGAP1, DNMBP, AMZ1, HCFC1, CHFR, RP13-726E6.2, BAHCC1, DNM1P51, BEAN1, ST3GAL2, UBOX5, CAMTA2, BICRA, RAB43, SPDYE1, SRCAP, MEF2D, HOXA6, RP11-308D16.2, NAA60, RP3-449O17.1, SSPOP, AC156455.2, PDPK1,
PPP1R9B, FRRS1L, PRMT2IP, SPNS1, PDPK2P, SYNE4, FER1L5, MROH1, BRD4, UHRF2P1, FAM161B, TRIM17, SEC16A, GRAMD1A, RP11-274B21.2, SAMD4B, GPR37L1, HSD17B2, MC1R, KCP, WDR24, ANKRD11, GTF2IP13, WDR81, RP11-384K6.6,
RP5-1063M23.3, TEN1-CDK3, LINC00680, SLC22A20P, MUC20, DIP2C-AS1, TPTE2P2, ZNF316, DLGAP4, SMIM31, MAPKBP1, MDC1, CSPG4P10, CDC42BPB, IQANK1, DGCR8, SLC68A1, PLEKHM1, EHMT2, SHISAL2A, AC007040.11, EP300, SPECC1L-ADORA2A, MTCL2, ZNF142,
SHF, NKD1, ZNF385C, RP11-465B22.3, EIF4ENIF1, NUMA1, NCK2, IQCC, JRK, INSL6, CRAMP1, YLPM1, BMS1P1, RP11-574K11.31, DLG5, SLC6A17, MATN1, SARM1, NBPF1, DGKD, GRIP2, MGRN1, CCDC85C, CTTNBP2NL, EPN2,
PTPRVP, PROSER3, TNRC18, SLC25A34, PELP1, C20orf204, FAM193A, MARK4, POLR2A, SCN1A, ZNF19, NEURL4, CSPG4P11, RP11-52B19.10, ATF7, RP11-507M3.1, VPS37B, SLC71A3P, SHISA6, NBPF9, ZBTB45, EP400, RP11-849H4.2, CNOT3, CSNK1G1,
PRDM11, AGO2, GTF2IP12, PPP2R2B, DUXAP9, ADAM20P1, MAML1, TTC6, SPEN, GUSBP2, TIMM23B, SPDYE15, ZNF608, KIF13B, ANKRD20A5P, HMCN2, AC006116.20, TMEM184A, ZNF101P2, SRARP, YPEL4, CLCN6, SDHAP1, LASP1NB, SRGAP3,
SYNGAP1, BMS1P2, AKAP13, HMBOX1, KMT2D, NUTM2A, ABCB9, HSPG2, GHRL, ALDH3B1, FRG1HP, DENND2B, ADAD2, TNR, ZNF341, CC2D2B, CARD14, PKD1P6, GOLGA2P11, ATN1, TEX14BP, CDK12, TAOK1, SCG3, BCL9L,
DFFB, MRTFA, TUNAR, HNRNPA1P76, ALG1L2, HECTD4, IGSF5, POM121, RP11-574E24.3, BAHD1, SEMA4G, RPTOR, ZNF969P, MUC22, TIRAP, TSC2, RUNDC3A, RP11-586D19.1, GFOD3P, NOS3, ZC3H12B, TAF1, AC093642.5, RBM19, NRXN2,
VSTM2A, HLA-L, TPBGL, MTA1, RP11-211G3.2, WTIP, TSGA13, PDPR, RP11-458D21.5, OPRD1, EPN1, LRRC74BNL, CACNA1C, ZNF765, ZNF154, PARGP1, RRN3P3, FLG, LARGE1, IQCH, PHF24, DLEU1, RP11-236F9.2, GABRG3, CSPG4,
WDR90, L3MBTL1, KCNJ13, SMURF1, RFX1, RFX4, RP11-106M3.2, CREBBP, TMEM231, STPG4, ZPR1P1, SEPTIN3, RPSAP36, RP11-726G1.1, ACKR5, ZNF213, BEND3P3, SYT16, RP11-515E23.1, POLR1HASP, RP11-434D12.1, HNRNPA1P68, RHBDL2, XKR7, PKD1L3,
ZBTB32, CPSF1P1, KIF28P, MRPS17P1, CYP4A11, ARMC5, CCDC148, CHRNA5, RP3-454G6.2, RP11-206L10.8, RP11-353N4.5, CAMK2A, RP5-1099D15.1, MUC21, HECW1, EHMT1, LRRC37B, OR2A1, PKD2L2, EEF1DP7, RP11-551L14.4, CYP17A1, BMS1P22, ZC3H10
